Organism: Escherichia coli K-12
Source: Gene Ontology annotations
Aspect: molecular function
Evidence codes: IBA biological aspect of ancestor; IDA direct assay; IEA electronic annotation; IMP mutant phenotype

Genes annotated directly (1):
- pgl: enables, IMP PMID:15576773; IDA PMID:15766779; IEA; IBA

GO term: 6-phosphogluconolactonase activity
Catalysis of the reaction: 6-O-phosphono-D-glucono-1,5-lactone + H2O = 6-phospho-D-gluconate + H+.
Identifier: GO:0017057
Parent terms: is a carboxylic ester hydrolase activity
